histone acetyltransferase activity
Mus musculus, Gene Ontology annotations

Catalysis of the reaction: L-lysyl-[histone] + acetyl-CoA = N6-acetyl-L-lysyl-[histone] + CoA + H+.

Identifier: GO:0004402
Synonyms: histone acetylase activity; histone lysine acetyltransferase activity
Parent terms: is a protein-lysine-acetyltransferase activity; is a histone modifying activity
Child terms with annotated genes: histone H3 acetyltransferase activity (16); histone H4 acetyltransferase activity (23); histone H2A acetyltransferase activity (3); histone H2B acetyltransferase activity (2); histone H1 acetyltransferase activity (2)
Aspect: molecular function
Evidence codes: EXP inferred from experiment; IBA biological aspect of ancestor; IDA direct assay; IEA electronic annotation; IMP mutant phenotype; ISO sequence orthology; ISS sequence or structural similarity; NAS non-traceable author statement; TAS traceable author statement

Genes annotated directly (24):
- Gtf3c4 (general transcription factor IIIC, polypeptide 4): enables, IEA
- Taf1 (TATA-box binding protein associated factor 1): enables, IDA PMID:11592977; IEA; ISO
- Kat14 (lysine acetyltransferase 14): enables, IBA; ISO PMID:19103755
- Kat5 (K(lysine) acetyltransferase 5): enables, IMP PMID:32542325; IEA; ISO
- Kat2a (K(lysine) acetyltransferase 2A): enables, IDA PMID:9742083; IEA; ISO
- Mcm3ap (minichromosome maintenance complex component 3 associated protein): enables, ISS; IEA; ISO
- Kat2b (K(lysine) acetyltransferase 2B): enables, IDA PMID:15992539; IDA PMID:9742083; IEA; ISS; 1 more
- Taf10 (TATA-box binding protein associated factor 10): contributes to, IEA; ISO
- Ep300 (E1A binding protein p300): enables, IDA PMID:27105113; IEA; IBA; ISO; 1 more
- Kat8 (K(lysine) acetyltransferase 8): enables, EXP PMID:24898753; EXP PMID:31794431; IEA; ISO
- Oga (O-GlcNAcase): enables, ISO
- Tada2a (transcriptional adaptor 2A): contributes to, ISO
- Crebbp (CREB binding protein): enables, IDA PMID:11115394; IDA PMID:11867645; IDA PMID:12496368; TAS; 4 more
- Taf9 (TATA-box binding protein associated factor 9): contributes to, ISO
- Naa60 (N(alpha)-acetyltransferase 60, NatF catalytic subunit): enables, IBA
- Ncoa3 (nuclear receptor coactivator 3): enables, ISO
- Clock (clock circadian regulator): enables, IMP PMID:19141540; TAS; IEA; ISO
- Kat6b (K(lysine) acetyltransferase 6B): enables, IDA PMID:10821753; IEA; ISS; ISO
- Kat7 (K(lysine) acetyltransferase 7): enables, IEA; ISO
- Mettl8 (methyltransferase 8, methylcytidine): enables, IDA PMID:15992539
- Phf10 (PHD finger protein 10): enables, IBA
- Hat1 (histone aminotransferase 1): enables, IEA
- Med24 (mediator complex subunit 24): enables, ISO
- Kat6a (K(lysine) acetyltransferase 6A): enables, IEA; ISO

Complexes and other annotated entities (7):
- General transcription factor complex TFIID, Taf4b variant: enables, ISS
- MORF2 histone acetyltransferase complex: enables, ISS
- MORF3 histone acetyltransferase complex: enables, ISS
- MOZ2 histone acetyltransferase complex: enables, ISS
- PCAF histone acetylase complex: enables, NAS PMID:9674425
- MOZ3 histone acetyltransferase complex: enables, ISS
- B-WICH chromatin remodelling complex: enables, NAS PMID:23555303

Further genes annotated to more specific terms (15):
Naa50, Usp22, Ing3, Nat8f3, Naa40, Meaf6, Nat8f7, Atf2, Brd1, Brpf3, Jade2, Brca2, Brpf1, Ing4, Jade1
